negative regulation of natural killer cell activation
Mus musculus, Gene Ontology annotations

Any process that stops, prevents, or reduces the frequency, rate or extent of natural killer cell activation.

Identifier: GO:0032815
Synonyms: down regulation of natural killer cell activation; down-regulation of natural killer cell activation; downregulation of natural killer cell activation; negative regulation of NK cell activation
Parent terms: is a regulation of natural killer cell activation; is a negative regulation of lymphocyte activation
Regulates: negatively regulates natural killer cell activation
Child terms with annotated genes: negative regulation of natural killer cell differentiation (4)
Aspect: biological process
Evidence codes: IDA direct assay; IEA electronic annotation; IMP mutant phenotype; ISO sequence orthology; ISS sequence or structural similarity

Genes annotated directly (8):
- Clec12a (C-type lectin domain family 12, member a): involved in, IMP PMID:31269448; ISS; IEA; ISO
- Clnk (cytokine-dependent hematopoietic cell linker): involved in, IMP PMID:15199160; IMP (occurs in natural killer cell) PMID:16439675
- Fgr (FGR proto-oncogene, Src family tyrosine kinase): involved in, IMP (occurs in natural killer cell) PMID:16439675
- Havcr2 (hepatitis A virus cellular receptor 2): involved in, IMP PMID:25337993
- Lgals9 (lectin, galactose binding, soluble 9): involved in, IMP (occurs in spleen; occurs in liver) PMID:23408620
- Lilrb4a (leukocyte immunoglobulin-like receptor, subfamily B, member 4A): involved in, IDA PMID:8977169
- Pibf1 (progesterone immunomodulatory binding factor 1): involved in, IEA; ISO
- Rhbdd3 (rhomboid domain containing 3): acts upstream of or within, IMP PMID:23610400

Further genes annotated to more specific terms (4):
- Pglyrp2 (peptidoglycan recognition protein 2)
- Pglyrp1 (peptidoglycan recognition protein 1)
- Pglyrp4 (peptidoglycan recognition protein 4)
- Pglyrp3 (peptidoglycan recognition protein 3)
